Organism: Homo sapiens
Source: Orphanet rare diseases and associated genes

Associated genes (1):
- EEF2 (eukaryotic translation elongation factor 2): disease-causing germline mutation(s), PMID:23001565 PMID:20301317

Disease: Spinocerebellar ataxia type 26
A very rare subtype of autosomal dominant cerebellar ataxia type III (ADCA type III) characterized by late-onset and slowly progressive cerebellar signs (gait ataxia) and eye movement abnormalities.
Identifier: ORPHA:101112
Parent terms: is a Autosomal dominant cerebellar ataxia type III
